barbed-end actin filament capping
Caenorhabditis elegans, Gene Ontology annotations

The binding of a protein or protein complex to the barbed (or plus) end of an actin filament, thus preventing the addition, exchange or removal of further actin subunits.

Identifier: GO:0051016
Synonyms: barbed-end actin capping activity; barbed-end F-actin capping activity; plus-end actin filament capping activity; plus-end F-actin capping activity
Parent terms: is a actin filament capping
Aspect: biological process
Evidence codes: IBA biological aspect of ancestor; IDA direct assay; IEA electronic annotation; ISS sequence or structural similarity

Genes annotated directly (7):
- viln-1 (HP domain-containing protein): involved in, IBA
- add-1 (Adducin-related protein 1;Class II aldolase/adducin N-terminal domain-containing protein): involved in, ISS PMID:22307086
- cap-1 (F-actin-capping protein subunit alpha): involved in, IEA; IBA
- twf-2 (Twinfilin): involved in, IBA
- cap-2 (F-actin-capping protein subunit beta): involved in, IEA; IBA
- fli-1 (Protein flightless-1 homolog): involved in, IBA
- gsnl-1 (Gelsolin-like protein 1): involved in, IDA PMID:18640981; IDA PMID:20392036; IBA
